# integumentary system

Organism: Drosophila melanogaster
Source: Alliance of Genome Resources curated wild-type expression
Further genes annotated only to more specific terms: 1981

The organ system that forms the covering layer of the animal.

Genes expressed here (4):
- Lcp1 (Larval cuticle protein 1): (wandering third instar larval stage, northern) PMID:6168386
- Lcp2 (Larval cuticle protein 2): (wandering third instar larval stage, northern) PMID:6168386
- Lcp3 (Larval cuticle protein 3): (wandering third instar larval stage, northern) PMID:6168386
- Lcp4 (Larval cuticle protein 4): (wandering third instar larval stage, northern) PMID:6168386

Identifier: FBbt:00004969
Parent terms: is a organ system
Child terms with annotated genes: cuticle (106); epidermis (1416); larval integumentary system (136); prepupal integumentary system (2); pupal integumentary system (6); adult integumentary system (597); region of integument (594); segmental subdivision of integument (45); integumentary specialization (509)
